Relations of Homo sapiens ASB18 in MSigDB transcription factor motif sets, through Pathway Commons

ASB18 has its expression controlled by CEBPD; POU2F1; TBP.